Set: PMC12439337-thnov15p9091s1.pdf-111-ENSG00000180806_HOXC9
Species: Homo sapiens
Database: Harmonizome dataset Rummagene Transcription Factor Associations 2026
Study: PMC12439337
Set type: transcription factor
Association: gene-transcription factor associations from automated text-mining of biomedical literature
Measurement: association by text-mining

Genes (43):
ABRAXAS2, ACOT7, ANKRD28, BCKDK, CCBE1, CELF4, CLPTM1, CNGA1, CWC25, DALRD3, DCAF8L2, DENND11, DNA2, DNAI1, DYNC1LI2, GBX2, GNAI3, KLHL13, MCM2, NID1, NPL, NUBP1, PAX6, PBLD, PDHX,
PRXL2B, RAE1, RAP1GDS1, RFX2, RSAD2, SHC2, SLC4A10, TAF9B, THBD, TNFAIP1, TSN, TTF1, TTN, UIMC1, YME1L1, ZDHHC13, ZNF33B, ZNF786
